Organism: Gallus gallus
Source: Gene Ontology annotations
Aspect: molecular function
Evidence codes: IEA electronic annotation

Genes annotated directly (1):
- ANGEL2 (angel homolog 2): enables, IEA

GO term: RNA 2'-phosphatase activity
Catalysis of the reaction: H2O + a 3'-end 2'-phospho-ribonucleotide-RNA = a 3'-end ribonucleotide-RNA + phosphate.
Identifier: GO:0160273
Synonyms: Ribonucleic acid 2'-phosphatase activity; RNA 2'-Pase activity
Parent terms: is a phosphatase activity; is a catalytic activity, acting on RNA
